# HS616T

Organism: Homo sapiens
Source: Harmonizome dataset CCLE Cell Line Gene Mutation Profiles
Set type: cell line
Association: gene-cell line associations by mutation of gene in cell line
Measurement: gene mutation by hybrid capture sequencing

disease: lymphoma; Hodgkins disease (Cell Line Ontology, CLO_0004027)

Genes (74):
- ACACA (acetyl-CoA carboxylase alpha)
- ADAM17 (ADAM metallopeptidase domain 17)
- ADAM28 (ADAM metallopeptidase domain 28)
- ADGRG4 (adhesion G protein-coupled receptor G4)
- AKAP12 (A-kinase anchoring protein 12)
- BTG1 (BTG anti-proliferation factor 1)
- CARD10 (caspase recruitment domain family member 10)
- CCNT1 (cyclin T1)
- CDK11B (cyclin dependent kinase 11B)
- CEP43 (centrosomal protein 43)
- CLTCL1 (clathrin heavy chain like 1)
- CTBP2 (C-terminal binding protein 2)
- CXCL12 (C-X-C motif chemokine ligand 12)
- DACH1 (dachshund family transcription factor 1)
- DICER1 (dicer 1, ribonuclease III)
- DYRK1A (dual specificity tyrosine phosphorylation regulated kinase 1A)
- EIF4E (eukaryotic translation initiation factor 4E)
- ERC1 (ELKS/RAB6-interacting/CAST family member 1)
- ETV1 (ETS variant transcription factor 1)
- FANCD2 (FA complementation group D2)
- FLI1 (Fli-1 proto-oncogene, ETS transcription factor)
- FN1 (fibronectin 1)
- GRIA3 (glutamate ionotropic receptor AMPA type subunit 3)
- GUCY2C (guanylate cyclase 2C)
- HIF1A (hypoxia inducible factor 1 subunit alpha)
- HNF1A (HNF1 homeobox A)
- ILK (integrin linked kinase)
- ING1 (inhibitor of growth family member 1)
- ITGAV (integrin subunit alpha V)
- ITPR2 (inositol 1,4,5-trisphosphate receptor type 2)
- JAK3 (Janus kinase 3)
- KAT6B (lysine acetyltransferase 6B)
- KDM5A (lysine demethylase 5A)
- KLK7 (kallikrein related peptidase 7)
- MAF (MAF bZIP transcription factor)
- MAMDC4 (MAM domain containing 4)
- MAML3 (mastermind like transcriptional coactivator 3)
- MAP3K1 (mitogen-activated protein kinase kinase kinase 1)
- MAP3K20 (mitogen-activated protein kinase kinase kinase 20)
- MAPKAPK3 (MAPK activated protein kinase 3)
- MCM3AP-AS1 (MCM3AP antisense RNA 1)
- MECOM (MDS1 and EVI1 complex locus)
- MYLK (myosin light chain kinase)
- NCAM1 (neural cell adhesion molecule 1)
- NEK3 (NIMA related kinase 3)
- NIM1K (NIM1 serine/threonine protein kinase)
- NPR1 (natriuretic peptide receptor 1)
- NPR2 (natriuretic peptide receptor 2)
- NR1H2 (nuclear receptor subfamily 1 group H member 2)
- PAX3 (paired box 3)
- PDE4DIP (phosphodiesterase 4D interacting protein)
- PDGFRA (platelet derived growth factor receptor alpha)
- PDK4 (pyruvate dehydrogenase kinase 4)
- PIK3C2G (phosphatidylinositol-4-phosphate 3-kinase catalytic subunit type 2 gamma)
- PLAT (plasminogen activator, tissue type)
- PREX2 (phosphatidylinositol-3,4,5-trisphosphate dependent Rac exchange factor 2)
- PRKCB (protein kinase C beta)
- PRKDC (protein kinase, DNA-activated, catalytic subunit)
- PTK6 (protein tyrosine kinase 6)
- RASGRF2 (Ras protein specific guanine nucleotide releasing factor 2)
- RECQL4 (RecQ like helicase 4)
- RPS6KA5 (ribosomal protein S6 kinase A5)
- STK31 (serine/threonine kinase 31)
- STRADA (STE20 related adaptor alpha)
- TLK1 (tousled like kinase 1)
- TMEM123 (transmembrane protein 123)
- TP63 (tumor protein p63)
- TRIP11 (thyroid hormone receptor interactor 11)
- TTBK1 (tau tubulin kinase 1)
- TTK (TTK protein kinase)
- TTL (tubulin tyrosine ligase)
- TTN (titin)
- VEGFC (vascular endothelial growth factor C)
- ZNF276 (zinc finger protein 276)
